Organism: Homo sapiens
Source: MSigDB 2026.2.Hs, KEGG MEDICUS pathways

Members (12):
- GNAQ (G protein subunit alpha q)
- TACR1 (tachykinin receptor 1)
- PLCB3 (phospholipase C beta 3)
- PLCB4 (phospholipase C beta 4)
- PLCB2 (phospholipase C beta 2)
- TAC3 (tachykinin precursor 3)
- TACR2 (tachykinin receptor 2)
- TAC1 (tachykinin precursor 1)
- TAC4 (tachykinin precursor 4)
- GNA11 (G protein subunit alpha 11)
- TACR3 (tachykinin receptor 3)
- PLCB1 (phospholipase C beta 1)

Set: KEGG_MEDICUS_REFERENCE_TACHYKININ_RECEPTOR_SIGNALING
Pathway Definition from KEGG: TAC -> TACR -> (GNAQ,GNA11) -> PLCB. Tachykinin receptor signaling. Pathway ID: N01915. Pathway type: Reference. Pathway class: nt06544 Neuroactive ligand signaling.
Exact source: N01915
